RCC10RGB KIDNEY
Homo sapiens, Enrichr library Cancer Cell Line Encyclopedia

Set type: genes highly expressed in a cancer cell line relative to other lines
Resource: https://portals.broadinstitute.org/ccle/home

Genes (156):
FLJ16779, EDN2, SCTR, LOC692247, RRAD, EFHB, KIRREL3, AGBL2, SFRP4, MTMR10, CDH16, PSG3, DNAJB13, FBLN7, IFFO2, GRID2, ABCC9, ZP1, PSORS1C1, SYT13, LOC100272228, RELN, RAB42, KCNK3, HLA-G,
S1PR1, LRRN4, LOC339400, LINC00313, PAPLN, UGT1A6, LOC100506498, COXFA4L2, MDGA1, VWCE, UACA, UBD, SHISA9, ADAMTS5, LOC100506385, PISD, RUSC2, SPAG4, DEFB1, TMEM217, PTPRB, ALPK2, MAP3K7CL, DERA, ADAMTS9-AS2,
WBP2NL, RASD2, B4GALNT2, LOC100507311, CDK15, NPR3, SIRPA, COX7A1, LOC641467, TNFSF9, LOC401317, ABCB1, ZDHHC7, TAS2R3, PSORS1C3, SLITRK4, KL, KCNJ8, CDK2AP2, TNFAIP6, FLG, ODAPH, ABTB3, UBR4, DNM2,
SERPING1, DCDC2, FAM149A, MINDY2, TRPC4, SPATA18, KCNIP1, MICAL3, LOC100616668, NKAIN4, CCDC148, MMP24, ST6GAL2, DYSF, HNF1B, PLEKHH2, CRHR1, MAMDC2, GAL3ST1, DNAH11, ALPK3, EGLN3, LOC100190939, TSPAN2, CA9,
LOC283624, DEPP1, GFRA1, PADI2, PPP1R3B, PSG5, XK, FIBCD1, PDE11A, TNFRSF19, TTBK2, CYP3A5, KMO, PLA2G4C, EDN1, MDGA2, HOGA1, NEURL3, SLC28A1, KIF12, KIAA0513, PDZK1IP1, RSPH9, HOATZ, POU5F1P3,
LOC100506421, RBCK1, ADAMTSL3, CCDC146, CCL11, RASSF4, DPY19L1P1, PDGFB, CDR2, MYOM3, ASTN2, VSTM4, OR7D2, ACSM5, CDHR1, MYOCD, CELSR1, C8orf34, PPFIA4, CLEC4E, NPPB, CCNYL2, PSG1, SEMA5B, NOX4,
LOC100507487, C1QL1, EGOT, RGS12, SLC23A3, KCTD11
